# Mycobacterium Marinum

Organism: Homo sapiens
Source: Enrichr library Rare Diseases AutoRIF ARCHS4 Predictions
Set type: genes associated with a disease
Resource: https://amp.pharm.mssm.edu/geneshot/

Genes (200):
CCR5, ARHGAP45, SELPLG, NCF1C, TOM1, STXBP2, PIK3R5, SIGLEC1, PILRA, ADORA2A, C3AR1, SIGLEC5, NOD2, CSF1R, AQP9, PARVG, SECTM1, RIN3, HK3, GBP2, FCGRT, CSK, TYROBP, SIGLEC9, GPSM3,
PLBD1, MYD88, TNIP1, EFHD2, LGALS9, GPR84, LSP1, TLR2, EHBP1L1, LILRB2, GMIP, TNFRSF14, IRF5, STX11, PTPRE, TGFB1, FCER1G, NCF4, ZC3H12A, CTSZ, AOAH, WAS, PSAP, PRKCD, PIK3AP1,
TICAM1, HLA-E, PPM1M, NINJ1, GNAI2, PLAUR, PLCB2, CLEC7A, FPR1, NFAM1, APOBR, ALOX5, PTAFR, ARAP1, ADA2, NCKAP1L, LILRB4, CD68, RASSF5, LILRB1, HCLS1, CHST15, CTSS, NLRC4, CD4,
RHOG, DHX58, ARHGAP4, CSF2RB, THEMIS2, EHD1, LCP1, LILRA1, ADGRE5, HLA-B, SLC11A1, SIRPB1, CD53, TMEM127, GRK2, IFNGR2, ITGAX, ADAM8, ELF4, EVI2B, ADGRE2, SIRPA, STAT6, PLEKHO1, FCGR2C,
CYBB, ARHGAP30, VAV1, LILRA6, NCF2, IL6R, WIPF1, HLA-A, CFP, VASP, SPI1, SLC15A3, CHST11, FERMT3, LITAF, RELB, LILRB3, NFKB2, CD300LB, TAP1, SH3BP1, APBB1IP, MPEG1, GLIPR2, SLC43A2,
SIRPB2, CYTH1, RELT, NADK, LRRC25, LYN, CYBA, SIGLEC14, CD14, OSCAR, NPL, ADCY7, SBNO2, PTPN6, TLR4, C5AR1, ELL, AP5B1, IRF1, ARRB2, TRIM25, CEBPB, FCGR3A, LCP2, SQOR,
NCF1B, NFKB1, MGAT1, MX2, ABTB1, TNFAIP2, ACSL1, PARP10, VSIR, TNFRSF1B, HCK, FMNL1, SAMHD1, TLR8, FGR, CORO1A, SMAP2, RPS6KA1, PPP1R18, AMPD3, SHKBP1, TBXAS1, BCL3, STK40, NCF1,
DOCK2, LAPTM5, MYO1F, TCIRG1, MYO1G, UNC93B1, IL10RA, ARHGAP27, DOK3, PLEKHO2, IL17RA, EMILIN2, ITGAM, RNF149, RNF19B, OGFR, TYMP, GRN, MYO9B, TNFSF13, CCR1, IFI30, CLEC4E, CYTH4, MAN2B1
